# ZNF609 (zinc finger protein 609)

Organism: Homo sapiens
Source: ChEA3 tissue library, endocrine glands
Content: genes co-expressed with the factor in samples of this tissue

Co-expressed genes (300):
LEMD3, ANKRD17, CNTRL, LINC01347, NUP160, OTULIN, EYS, LSG1, USP31, NUP210L, TNPO3, ZNF92, KRT18P60, CDK12, USP45, QRICH1, RC3H1, USP32, RAPGEF6, MYSM1, NIPBL, RP11-318A15.7, MOSPD2, RP11-629F19.1, ZNF292,
SNX30, MEX3A, ZNF649, RNF103-CHMP3, PDE12, TEX35, KANSL1, RPGR, GNA13, SON, OR4F13P, FRAT2, SENP1, ZNF695, ZBTB11, RP11-752P2.2, RRAGD, KLHL20, HECA, ZC3H12C, ZMYM4, YY1, UBXN7, KPNA6, LIN54,
MFAP3, ZNF473, ZNF721, KLHL11, TET3, LPIN2, CBL, GTF2H1, BTBD1, MED1, ATG14, TSSK6, RHBDF1P1, WASHC2FP, TXNDC2, MIB1, ATXN1L, SRD5A2, SKIL, GAPVD1, PPP2R3A, SMG1, GNL2, GPR63, NUP153,
SLC1A3, TTC41P, ZFYVE1, AOC2, RASAL2, YES1, ASH1L, DHX15, ZNF35, XKR6, CHD1, RBM15, RP11-172F4.2, INTS2, USP53, LARP1B, PRR25, PSEN1, GNPDA2, RP11-404P21.8, SLC35E1P1, WASHC2EP, CALHM5, OSTCP1, TWIST2,
ILRUN, ARHGAP5, PHTF2, CHD8, NUFIP2, SCAF8, RP11-380G5.3, PUM1, KPNA4, DIP2B, RP11-203I2.2, WDR49, RLF, FRYL, ADAM20, RSBN1, TOP3A, ASPHD1, TMPPE, RPRD1B, PPM1AP1, KDM6A, RP11-767N6.2, SCYL2, MARK2P8,
ZNF782, GABRB1, RAB3GAP2, RP11-453D16.2, NFAT5, MEX3C, RPL35AP32, DPH3, AGFG1, SOCS4, RP11-290L1.4, CBX1P1, DQX1, BRAF, LMTK2, CELF1, GATAD2B, SLC35D4, UBQLN1, TRPM7, UBR4, SYNJ1, SEC23IP, OR1K1, PSMD8P1,
RP11-814E24.1, RP11-169K17.2, RP11-365H23.1, POTEB, RP11-126O22.9, IPPKP1, RP11-748L13.7, LLNLR-271C9.1, NXPE4, PI3, PRSS59P, FHIP1A, AC138517.6, RP11-298C3.2, RP1-56K13.6, U66059.29, PLD6, PTGER4P2, AC080125.1, PEAK1, RP11-813P10.2, ADAM17, RAD23BP1, RP11-1070B7.3, RP11-401N16.2,
AC133141.1, FABP5P1, TET2, RP4-603I14.3, ZBTB21, INSYN2A, PMS2P3, NUP58, MTND5P26, CLTC, MXD1, RPL12P15, CCR12P, ZNF644, RP11-748L13.2, RP11-417J1.3, SP3P, CPED1, RPL17P26, GXYLT1P5, XRCC2, XRN2, MTND4P5, KRTAP10-6, RP11-777B9.4,
RPL37P1, CTD-2540L5.9, TOPORS, AC004980.8, PGM2, NTSR1, NUP133, DRD5, RPS20P5, RP11-49G2.4, MIX23P1, OR7E104P, CIR1P1, CTD-2528L19.3, LCORL, EED, RP11-368J22.2, RNASE13, SMCR8, PPP1R15A, SBNO1, SAGE4P, PSORS1C1, RPL17P25, SPCS2P1,
TEDDM2P, RP11-167N24.3, VWDE, OR52N4, BTF3L4P4, SLBP, OR5F1, RP11-83M16.1, CTD-3107M8.1, ZNF136, CBX1P3, MTND1P27, FNBP1L, WDR26, RAB8B, DDX6, GPR75, KDM5C, RP4-654H19.2, NOTCH2, CCNT1, MKLN1, RP11-550C4.4, COX7B2, MTND4P32,
ZNF441, ZBED6, KATNA1, RCOR1, ODC1, AC004980.7, ZNF878, VDAC1P4, EIF5, VWC2L, LAMP2, ELL, JMJD6, EIF4BP8, SPAG9, RP11-14I17.1, ADAM8, BOLA2P2, RBBP5, RP11-486O13.3, AGGF1P8, ZNF317, NFE2L3P1, ADCY10, LINGO3,
TSC1, TMEM38B, AC108448.2, SNRPGP10, REST, RBM27, ZNF800, CH17-8C20.5, PPIAP27, B3GNT5, ZNF426, ZNF654, SEC16A, NEDD1, KYAT1, KMT2A, SLC41A2, AKAP17BP, TMEM270, VEZF1, ALMS1P1, RPSAP66, UBE4A, MBD1, CTD-2561J22.2
